Organism: Homo sapiens
Source: Enrichr library Rummagene signatures
Set type: gene sets mined from supplementary tables of open-access papers
Resource: https://rummagene.com/

Labelled down (1865):
ZNF334, IQANK1, SLC25A46, C2CD4D, PDPK1, ELOVL6, AKR1C3, POLM, ISX, CMTR2, USPL1, LYPD6, PCYOX1L, ALG12, NR2F2, MAVS, KRT15, PLEKHS1, TMCO4, EPN3, MLLT10, NOXRED1, STPG3, RTN4IP1, ABHD15,
CP, NEK10, TRMT10A, SORT1, EPHB6, MEP1A, NOMO1, SCAMP5, SLC14A1, AMFR, NMNAT1, RETSAT, NEURL4, SP6, SPDL1, STAMBP, DNAH1, MKNK2, FAM151A, ZNF287, BSCL2, SOX12, ELP3, GAS2, SCRIB,
RECQL4, SLC43A2, TENM2, BAP1, ZC3H14, HEATR1, KDM4A, NATD1, RPS6KA4, PHYKPL, IVNS1ABP, GOLGA1, MAU2, LDB1, PDCD11, JRKL, NADK, CLCN2, GATM, NR1H4, NDUFC2-KCTD14, WASHC2A, RUSF1, GRAMD2A, DERA,
RXRA, NAA40, SH3RF2, SACK1F, SLC38A12, VTI1B, LTB4R2, MRPL15, CADPS, FBH1, CMTM4, ANKEF1, RAB3D, DCPH1, USP20, ZNF728, ORC3, COG8, TUBA3D, LRRC3, ZNF839, DHX37, MKS1, PLEKHM2, MPHOSPH10,
DBNDD2, CD1D, RDH13, RAB11FIP3, POLR3B, TOPBP1, POLR3H, ZSCAN20, TTC7A, KCTD2, NHLRC1, CCDC85C, PRKDC, TOM1L2, NLRP6, TUBA1B, NDUFS1, PARS2, MOAP1, TTC13, HTATSF1, SNX19, TNRC18, TFCP2L1, ZNF112,
TNXB, TRAF5, FAN1, FCHSD1, MIGA2, ACER2, INAVA, RNF31, DLGAP5, WDR35, PLK1, SIRT5, STK11IP, CROT, ZNF282, MYOM1, EMILIN2, NACC2, RPAP2, HACD3, ZNF490, ZNF462, CLCN5, PNPLA6, PPARA,
THEM6, RHOBTB2, CPT1B, ZNF708, KLHL23, TBC1D13, SAMD13, CEP170B, AQP7B, KANK1, HELZ2, FIZ1, SYTL2, NDUFC2, KLF13, THSD1, TMEM80, RCBTB1, NGEF, SIGMAR1, POLE, ATG16L1, NF2, KCNC3, RIC8A,
TRPV2, CCDC121, SPTBN5, DGKQ, MOCS1, ARSG, SNX15, LIMS2, INTS3, TINAG, TRIM40, GMCL2, ZNF562, NCOA5, PRKG2, RFC4, LRP4, DMPK, DDX12P, MRO, GNA11, FAM53B, FABP5P3, ZMYND11, MOCS2,
APC2, VPS16, SLC26A1, RPS6KC1, MCM3AP, ACE, GPRIN3, ZNF281, NIBAN2, RASSF10, RNF216, LRATD1, MAPKAPK3, LZTS2, ABCC10, PUS7L, MRPS17, WDR53, MROH6, ZNF48, ZNF117, ZFP41, IRF2BP1, TMEM253, SMG6,
ANKRD16, NFAT5, PPFIA4, AQP7P3, VPS52, H4C11, RAD52, SENP8, NR2C2, DNAAF5, CDH26, DIP2A, RIN2, FBXL19, LYSMD4, MTHFR, RFX5, TYRO3, RAVER1, OSBPL5, PKP2, SAC3D1, TRMT61A, KITLG, GCNT4,
MID1IP1, OPA3, CNIH4, AJM1, SH3RF3, MLH3, GTF2H1, CYP26B1, SMAP1, RAB23, KLHL12, P2RY2, PARP1, TSPAN17, HEATR5A, RAB11FIP4, AKAP13, ADCY9, SMIM31, H2AC4, TSR1, RPUSD1, NOA1, PPID, MGAT5,
NEURL1B, TTC28, STARD7, SNX17, GPAT3, SYT12, SAMM50, CEP126, UGT2B4, GIGYF1, H6PD, SELENOP, THRA, ARRB1, HYLS1, ZC3H4, HAUS6, PSMC1, SLC25A15, HENMT1, NSMCE4A, MTCL1, IFFO2, MLEC, INTS13,
MTMR4, PTPN21, CA3, CCNF, TUBA3C, CCDC25, SMCR8, BAHCC1, SPTLC3, ITPR3, UTP3, GALNT11, ZDHHC14, CCNE2, CHRM3, NBEAL1, ADCY3, RASAL2, RASD2, FGD5, VSIG10, METTL18, OTUD7A, ATP6V0A1, PPFIBP2,
ROGDI, APBA1, LYNX1-SLURP2, EXOC7, TNPO1, USP13, TUBGCP5, ABHD5, NMT1, GART, COP1, DYNC2I1, INKA2, PLA2G4B, LRRC66, EDC4, LIAS, NSL1, PCNX3, SLC36A1, EDEM3, POT1, SLF2, TMEM139, HNRNPH3,
MBLAC2, TFCP2, FMO5, SULT1C3, ANKFY1, ZNF770, GUCY2C, LRP1, AASDHPPT, SLC35D1, IRAK1BP1, CSPG4, GALNT4, DISP2, LRCH4, TRMT1L, ABCB11, SFI1, GGA3, FASTK, HIP1R, CPLANE1, MAN2A2, PPP5C, HBS1L,
DDX11, GMCL1, CASP6, MT1X, PRDM16, FLNB, OAT, SP5, ATP2C2, HPS3, SSH1, SEMA4F, NFATC3, MFHAS1, STK36, CCDC9B, RECQL5, TRAM2, POLG2, SYTL3, MIDEAS, TNS3, NIPAL2, IL17RE, ARB2A,
DISP1, POLR2B, EPHA1, TBC1D7, LTN1, MROH1, LRRC71, SHISAL1, ZNF23, NIF3L1, TAGLN, SUOX, NGLY1, YKT6, PPP1R26, LRRC20, FAM168B, CCT4, SREBF2, ITPKA, MLLT6, ZNF429, SLC25A14, NUDT12, KIF1B,
PRR12, MTHFS, ACOX2, PTK2B, KCTD18, PHLDB1, RCOR2, FASN, IQSEC2, BCS1L, ANAPC2, MYH7B, QRICH2, CHTF8, GPR180, MCUB, LTBP3, ASL, PEX1, ARHGEF18, RRP1B, ANKRD46, MANEAL, AFAP1L2, KIF13B,
APOL2, GSTA2, TEP1, COL5A3, CSTF1, ABCD1, BRF1, PARP10, WDR12, AIMP2, THADA, AADAC, ZNF32, CARF, PPP1R3G, RTL6, CLCN7, TMEM171, NBN, DVL1P1, CERS2, NIBAN1, POLR1A, JRK, DAB2IP,
LYRM7, WRNIP1, TRPV1, PLCXD2, TCEANC2, CELSR2, DRC3, TBCC, ANO4, REPIN1, TMEM250, SCARF1, CNOT10, FOLH1B, PRKAR2A, GNB4, NR1I2, HTR6, TRPM4, NABP2, NT5E, ANKZF1, DERPC, MAPK8IP3, FN3K,
FAM13B, NWD1, TRIP11, CASP5, ARPIN, PPP6R1, DIP2C, STX19, CPS1, PSD4, KCNJ14, MYRF, DOCK6, CRYGS, ZNF266, HOXB3, PUS3, SZT2, BTC, NOTCH1, MOCOS, AGRN, UAP1L1, ZBED5, TXNDC5,
LRRC45, KIFBP, HES1, RANBP6, KSR1, ENC1, ADAM22, LARP1, DIRAS2, GCLC, CBX7, KREMEN1, PIK3R1, SPTBN2, BRAT1, TP53INP1, STIM1, PMS2, ADH4, PRR5L, BPHL, ADAMTS14, SYTL5, GP1BA, HPS6,
LARGE1, TRANK1, DNAJC5, AQP7, ZNF45, ZSWIM9, ZNF878, AXIN1, AKR1B10, AP3D1, FBXL6, MLYCD, NDOR1, OXSM, DHODH, NAT2, SAMD12, TNRC6A, KCNC4, RBM45, CDK20, FHIP2B, HGH1, ZGPAT, L2HGDH,
DPH2, KLHL36, HIF1AN, MYOM3, DAGLA, IBA57, APPL1, LIMD1, METTL3, ERCC6, SDSL, BMP8A, XYLB, CDC42BPB, ABITRAM, LUZP1, LRRC8D, POLD1, WASHC2C, CCT5, ELFN2, CD36, DKC1, NGRN, ZDHHC23,
NOL8, LRRCC1, BAMBI, PSMD1, USP40, POFUT4, TRIM27, TARBP2, GPAA1, CTIF, KLHDC3, MEGF11, CHUK, CLBA1, VWA8, TOMM40L, SPOUT1, MAFK, FAAP24, LETM1, ARHGEF17, WDR37, POFUT3, ASTN2, SLC27A2,
WDR5B, BECN1, PFKFB4, AMH, RABL6, ENTPD5, SMG1, MTO1, ZC3H7B, NUDT18, CGRRF1, ATP11A, SYT7, GSTA3, RAD18, NUP210, ALKBH8, MATCAP1, LONRF2, STAMBPL1, TOR4A, DDI2, THEM5, MTOR, XYLT1,
LASP1, HDHD5, H4C1, FZD1, DENND1C, PINK1, MRS2, MFNG, AMER1, CBX6, ABCB9, ZNF689, MTERF2, SOCS7, HEATR4, CEL, FRAT1, IL18BP, G6PC1, VANGL1, KCNG1, PITX2, ZNF732, BLTP2, MPIG6B,
PTPN3, KPNB1, CLUH, PIP4K2B, RAB40C, TMEM138, PLAC9, UGT1A9, BTBD10, ACTL10, KBTBD4, NCLN, UBN1, PPP1R10, ASB13, BOP1, NUMA1, NSMAF, ZFHX3, PRRT2, NCAPD3, ZNF35, FBXO9, MLANA, MTRR,
CALML4, AIFM3, ZNF445, ZNF274, CHD1L, JMJD7-PLA2G4B, PHKA2, ERAP1, ZKSCAN7, LIPT2, RIMS4, AKT2, DMBT1, SMYD4, REXO4, NHSL3, SMC6, CNOT7, ZNF383, SEC24C, PLIN2, TLN2, ZFP62, CERK, SKI,
FOXM1, NABP1, TECPR1, XPO7, SGK2, TBC1D14, TNRC6B, SNX6, THUMPD3, ILDR1, EIF5, SMIM5, IRS1, PPP1R13B, TECPR2, BBS2, ATIC, AKR1B15, PPP1R3D, PMS1, UNC5D, ZNF696, ZNF219, ITPR2, BCDIN3D,
TRPM7, DNAH12, RB1CC1, BMP4, UBL4A, SCYL3, CD99L2, KCNMB3, MLXIP, BICD2, COG2, PCM1, CPNE2, NOP9, MSL3, AP3S2, LLGL1, SEMA6C, FRRS1, DDO, TMEM184C, SLC9A3, POLRMT, SLC35E2B, RAB19,
SMG8, FSIP2, LRTOMT, RGS2, UBE4B, AKNA, CDIN1, RBSN, CCN4, TOR3A, ZNF518A, PLBD1, SLC22A23, GPRIN1, NAT1, PTAR1, IRAK1, KIAA1143, ATP2A1, ZNF629, ZKSCAN4, PCSK6, RBMX, SNX8, PPP1R12B,
RABGAP1L, TET3, IFNE, ARHGEF38, DPY19L3, ZNF852, ALAD, AKAP3, LCMT2, PRMT9, UBE3C, ZNF90, IPO5, KCNK10, ARL4A, ZNF395, AQP11, IRAK4, ARHGEF1, SLC30A5, MYO7B, ZNF880, TMEM63A, ZNF106, RNF123,
UTP23, CCDC142, GDI2, TAB1, LSS, DYNLL1, SSUH2, MADD, ICE1, CARS2, CDC40, HEMK2, CRACD, TUBGCP6, MST1R, NCBP1, ARL11, KCTD20, B4GAT1, CRACDL, FCGBP, BCL2L15, FRK, BPNT1, SLC25A20,
WDR3, DHX32, SAXO6, REXO1, CITED2, TTC12, SLC30A2, MCF2L, MAT2A, MYO9B, H4C5, MBD3, ZBTB3, DNMT3A, PLEKHA2, ZSCAN25, ENTPD1, TDRD7, DVL1, PLA2R1, ZNF790, CAMTA2, NIPAL3, BCR, EBAG9,
KIAA0513, H2AC8, RNF43, ESRP2, SLC9D1, SLC17A4, CEBPA, H4C2, EEF2K, RXYLT1, SETMAR, TRIM65, MTARC2, SIPA1L2, AGGF1, RHOBTB1, SGSM2, ZNF846, DHFR, MMP24, SH3PXD2A, BLTP1, RAB11FIP5, UGT1A8, FDPS,
UCK2, H4C12, SIGLEC15, SHLD2, RSAD1, CUL5, HBP1, FSCN2, IPO13, WBP4, SLC35B4, ZNF250, CACNA1D, USP35, KALRN, TTLL10, INTS12, EHMT2, HPX, MYCBP2, ABCB10, ZCCHC3, KANSL3, LTO1, RILPL1,
KBTBD3, ZNF384, AVIL, GALNT10, CYB561D1, TRIM56, SLC25A12, ACY1, DGKD, ZNF496, POLR1B, TNFSF10, MEGF8, UBR4, ACVR2B, ZNF780B, ARMC6, TACC3, ICE2, LRP5, RNF20, ZNF180, ALMS1, SYBU, CDC42BPG,
CNNM3, MYBPC1, EIF4B, DTX4, MS4A8, GRAMD4, PTPRB, ACAP3, FADD, NSD1, ZBTB14, INTS8, CCDC17, KLHL18, ITPRIPL2, TRAPPC10, NANOS1, FER, FEM1A, PPCS, SRRD, GUF1, FBXO41, DOP1B, APOL3,
PXMP4, SLC3A1, MRPL53, USP21, AFG3L2, SLC35C1, CNNM1, BTRC, SPATA2L, MYBBP1A, METTL17, ZNF646, MIS12, DGCR8, RALGAPA2, PACS2, ZNF557, MSANTD2, PPARGC1B, LTK, AP4S1, CEP290, SLC35E2A, MGME1, GPR35,
BRF2, TUBAL3, RAPGEFL1, FPGT, HSD3B1, KBTBD8, FASTKD5, RNF227, CRAMP1, XPC, UBTF, ABCC2, RAP1GAP2, DPH5, HTT, PRKAB2, MTERF1, ENGASE, LYZ, MED22, TNNI1, MATN2, ARHGAP39, RMDN1, DENND11,
TMEM129, TAF6, ATP23, ALDH5A1, TLR5, PEX12, TCFL5, ZNF551, VDAC3, DNAH3, PEAK1, CD52, MTMR3, KIF16B, SRSF1, BEND3, USP19, RPUSD2, GEMIN5, NCAPD2, SNX7, VPS37B, VWA5A, TMEM117, TMEM185B,
SYDE2, PLCB3, KLHL27, ZNF716, TSSK6, CIC, TBCD, OSBPL7, ZBTB39, SLC19A1, MFAP4, KLHL26, DNAAF2, TONSL, RNF144A, ITGA10, ZBTB47, KIF1C, HECTD1, CEP295, FKTN, GRK6, CEP164, STAG3, PRRC2A,
ZNF512B, IFIT3, PSKH1, ATP13A2, UGT2B10, ZFP30, MRM1, ZSWIM5, UBA2, CYTH3, ZNF561, ABCA2, ZNF780A, TSTD2, MGAT3, RAB3GAP2, PLEKHA6, ITPKB, TIMM21, MYOM2, UNC5B, PC, POM121, TMEM168, MINK1,
MCM3, CHAD, POM121C, RCN2, RAI1, COX19, DCBLD1, SLC26A3, OPLAH, TASOR, DIDO1, ZNF786, PITPNM3, TSHZ1, MYO9A, FYCO1, MTIF2, B4GALNT3, STARD13, HMBS, ZCCHC24, CEP192, AKR1C4, NPR2, RIOX2,
P3H4, WSCD1, KATNB1, ACTR1B, PPP4R3B, RIOK2, TRIM35, ESCO2, INTS10, CAMK1, GTF2H2C_2, CLIP3, SH3TC2, SLC2A2, FHOD1, B3GALT6, ABL1, DCHS1, EML3, WDR48, CCDC88C, POLG, CHST6, PITPNM1, PTCD2,
EVPL, HCN4, MTARC1, PRLR, KLHL3, B3GNT6, MYH14, MAOB, PLCG1, VTA1, TBC1D30, PLEC, PDXK, KBTBD12, CLP1, PCDH1, NEK1, BRPF3, TBC1D9B, H4C13, STOX2, DOK3, TIMELESS, TEX261, UGT2B7,
KLHL31, GSTA1, NR1I3, FSBP, NEU3, MALT1, NYNRIN, TIGD2, ANAPC1, CCDC93, PSD3, ACMSD, ZNF726, KNOP1, ASF1A, KNL1, KDM1B, SNX2, POP1, SLC38A9, SCAP, FANCC, ENPP3, SAMD9L, MZF1,
SLC25A36, ACVR1B, DEAF1, VSNL1, H4C16, GNL3L, SHROOM1, GNPAT, CHURC1, ABR, DNMBP, ZNF692, MAPKAP1, VNN1, ZFP3, IQCN, RBFOX2, COLGALT2, MAPDA, GTF2H2, CAMK2G, MAPK13, STRADB, POM121B, NUP42,
MIEF1, MGAM, ACACB, TYSND1, VPS13D, MEST, ANKRD31, DGKZ, POFUT1, INTS15, APOL4, PCF11, UBA7, OSGEPL1, DCAF13, AGMAT, PYROXD2, PMM2, RBL2, SIKE1, ZBTB40, ABCE1, RIMKLA, ETAA1, CYP2R1,
ADAMTSL4, TEX2, ARHGAP44, PHRF1, ZKSCAN5, NME2, TMTC4, GNA12, ZNF608, TMEM229B, PELP1, SKP2, PI4KA, ARHGEF37, SNX33, PLEKHG6, MFAP3, KIAA0586, SNUPN, NVL, CWC27, ZFYVE9, DIS3L, ATPSCKMT, SATB1,
UGT1A7, SULT1C4, HERC1, ANKRD44, KIAA1549L, NOP56, OBSCN, SHPRH, ZMYND15, KAT14, FMO4, CASP8AP2, NPHP4, ARHGAP35, ATXN7L3, KIF21B, FOCAD, HEMK1, PSPH, PYCR3, ATRN, ZFTA, EXTL3, IGF1R, NME2P1,
FASTKD1, KHK, UGT2B15, MEPCE, APOL1, COA7, STRIP1, NUDT16, MAB21L3, KHNYN, KLHL7, ZDBF2, ZNF740, H4C6, H4C15, NOL6, MUC3B, GAS2L1, CSRNP2, HARBI1, IP6K1, PLB1, EBNA1BP2, ZNF267, RNASEL,
PYGB, MAMDC4, ZC3H8, HECTD3, HERC2, ZNF595, XPO6, BCL11A, ACACA, TRA2B, RAG1, CCDC51, KIF5A, POLR2A, ZNF235, INTS1, KCNE3, INTS7, UFL1, KATNIP, TCHP, PATZ1, TOPORS, ZSCAN30, TNS2,
PIP5K1C, DCTN1, HDAC4, CDCA2, VARS2, DDX11L8, SH3BP4, GLB1L2, ERI2, NID2, H4C3, TTC21B, IGSF5, MNX1, AKR1C2, ARHGAP45, IFRD2, ERMAP, TLN1, LRRC14, CUEDC1, SI, MME, SLC25A34, ZNF670,
RIMS3, NDST1, TFDP2, RALGPS2, UTP4, MTRES1, HOOK2, UGT1A1, CHN2, TAOK2, DMD, SMIM32, PLA2G4F, ELMOD3, TNXA, SLC4A2, ZNF276, FOXK1, CDAN1, ACOT11, ZNF710, ACO2, AKR1C1, PRMT6, UCP3,
DHX29, ZCCHC14, FANCG, SLC24A1, TSC2, FLRT3, IL6R, CRYBG3, CCT6A, TDP2, EEF1B2, VLDLR, SACK1E, PPM1H, TMEM79, EIF2B3, H4C9, KLHL42, MYO18A, PLPBP, SVIL, CAPN15, DIPK1A, SMG5, PHETA1,
PRKCZ, PTPRU, PLXNA1, EPHA10, ARMCX4, EEPD1, ENTPD6, AGPAT3, SPHK2, PPM1F, TMEM25, RCN3, TBC1D16, TRIM68, PLD1, AGAP1, GALNS, ADGRL1, GTPBP3, DUSP3, TFIP11, SETD1A, TTN, ZHX3, CAMKK2,
MUC6, GTF2H2C, GPAM, RARS1, TANGO2, USP34, FAM217B, CUL7, SCRN1, RHBDD3, SOX13, COQ9, PDXP, STK35, ADCY6, FRY, GAB2, ZNF718, GARIN1A, FOLH1, CLRN3, WDTC1, POMT2, ATXN1L, GCFC2,
AP5M1, GLE1, H4C14, UGT2B17, YAE1, ZNF768, EIF4EBP2, ZNF836, ALG11, XKR8, H4C8, EME2, RTP4, ATL1, ALDH3A2, ELP1, B3GALT5, WDR81, DNHD1, MTREX, ST3GAL6, AMACR, RIOX1, RORC, CPVL,
PCSK7, ZSCAN29, PKD2, DNAJC13, PGPEP1, SLC27A4, TTC27, EPC1, THRB, CPSF1, LPIN3, MICAL2, FOXA1, INPP5J, TMEM94, ZSWIM3, SSX2IP, UGT2B28, SLC39A13, SLC46A1, ATP2A3, DPP9, BMP8B, EXTL2, TGFBR2,
LRRK1, ENOX2, SLC45A3, CEBPZ, AP5B1, ZKSCAN3, NEMF, TRIM41, LZTS3, PDPK2P, TRAK2, SH2B1, NHERF4, CTDSP2, TMPRSS3, ZNF488, UGT2B11, ATP8B2, TOMT, PKD1, OMA1, ZBTB37, ABCB6, ADAT3, STRN4,
WDR70, H4C4, PRX, USP5, SDC3, ANKRD49, ZNF605, MYO1A, RUSC2, SLX4, ANKRD34A, ZBTB42, PLXNA3, ACSS1, RGP1, BCAR3, LRATD2, ERICH5, STAB2, TCOF1, CFAP410, POLI, TK2, DNAJC14, TSLIG3A,
MUC3A, SMIM30, OARD1, PTER, DCST2, ABHD6, TBC1D4, TTL, PHACTR2, CUL3, CHERP, HIPK2, SYNPO, TMEM140, KCNAB2, CPLANE2, CHP2, LZIC, NUP133, PPP1R12C, PLEKHG4, PLEKHH1, NUP155, TMEM245, CHDH,
COX18, TWNK, NNAT, RAPSN, TOMM40, NKAPD1, HYDIN, DLG5, YEATS2, MIOS, PITPNM2, USP22, FBXW12, TARBP1, ZKSCAN1, CHST5, WNK2, ANKS6, BORA, UGT1A10, RSPH4A, ZZEF1, ALG14, CCNO, PLEKHA7,
GSTO2, VPS26B, SH3BP5L, CYB561, SOS2, UBAP1L, MFSD6L, DHFR2, PTPN18, RAD50, THNSL1, POC1B-GALNT4, DDX20, RSKR, PLXNB1, GCN1, ZC3H15, SLC10A1, PCNA, PPIP5K1, PRRC2B, DEF8, MRM2, CDC23, PLCD3,
ARHGEF11, ZNF618, MAST3, WDR36, ATPAF1, NAAA, CASP4, CAD, PEX5, FABP5, AGAP3, PTCH1, LAMA1, OLFM2, ZFP64, NISCH, PEX11A, PNPO, RWDD2B, ZNF623, METTL13, ESYT3, ZNF142, PHETA2, PLCH1,
FERMT1, MBNL3, CUL9, TEF, CARD6, ZNF326, HEATR3, RNF213, SRXN1, DOCK1, UNC13B, PLCL2, ATP7B, ZNF24, DCAF6, CEP20, NME1-NME2, KDM4B, TKFC, TMEM184A, FRAT2, SETD1B, C2CD2, ACP6, NEK9,
DAPK1, RNF40, UVSSA, CCDC57, VAC14, RPAP1, DFFB, SLC25A13, ZBTB7B, TXNIP, NOMO3, NCOR2, PGS1, L3HYPDH, ASTE1, FBXL18, GAB4, SETDB2, TMCC1, HSD3B2, POMGNT2, MANEA, AMD1, CNTRL, PLEKHG2,
FLYWCH1, MASP2, WASF2, LMTK1, BLNK, AMIGO1, CYB561A3, CCT2, PPP1R9A, GRK2, KIFC3, GBA2, SDR42E1, TTYH3, SRPRB, BEST1, ALDOB, CLMN, THOC5, KIF13A, TMEM177, GOLGA3, NBEAL2, RBM12B, MAZ,
SCRN3, ESRRA, NAPSA, GPR153, PTPRF, SEMA6A, AFG1L, NUP37, TXLNG, GSTA5, MAST2, CSTF2T, CASZ1, TXLNA, ENKUR, MDN1, LZTR1, CENPV, MRTO4, SIRT4, MIER3, ANKRD52, NOL10, SBF1, RCCD1,
BRD3, PCLO, MAP3K14, CFI, CDK4, LYNX1, URB2, RNF170, KMT2B, FGFR3, NLRX1, HSPA8, MTCL2, SLC1A1, MIB2, ABCA3, SLC25A42, CHD3, SBNO1, WDR5, RNF14, AXL, ZNF841, PDPR, DENND4B,
TADA2A, VSTM5, CHD9, KMT2D, LHFPL4, HNF4A, RAB11FIP2, DOP1A, ZXDC, MYH15, PKDCC, MAP3K21, ABCC6, MYO19, LMNTD2, HIC2, CCDC127, BTBD9, CILK1, IMPACT, MT2A, DYNC1H1, UNC119B, PSRC1, PPIL1,
MPRIP, ARAP1, MON1A, ZNF319, MTERF3, NOMO2, GARNL3, FHIP1B, CLOCK, HHAT, SYT5, PPP1R9B, ZNF558, TMPRSS6, EHBP1L1, LRP3, HDAC11, NACC1, HSPA4, NIPAL1, MREG, SLC25A19, ZSWIM8, BTAF1, EIF3L,
IQCE, TRIM66, TMEM102, MORN1, TLR3, NAGPA, TBC1D2, GPATCH11, USP45, TRIM17, KRCC1, RBM43, GRAMD1B, RECQL, DNASE1

Gene set: PMC7553275-ppat.1008851.s008.xlsx-Down aafA Sig P Val 0 05-GeneSymbol
Study: PMC7553275
